Organism: Xenopus laevis
Source: Alliance of Genome Resources disease annotations
Evidence codes: IEA electronic annotation

Associated genes (2):
- nog.L (noggin L homeolog): implicated via orthology, IEA based on NOG (Hsa)
- nog.S (noggin S homeolog): implicated via orthology, IEA based on NOG (Hsa)

Disease: tarsal-carpal coalition syndrome
A dysostosis that is characterized by fusion of the carpals, tarsals, and phalanges, short first metacarpals causing brachydactyly; and humeroradial fusion.
Identifier: DOID:0050789
Synonyms: NOG-related symphalangism spectrum disorder; TCC
Parent terms: is a autosomal dominant disease; is a syndactyly; is a synostosis; is a ankylosis; is a auditory system disease; is a Congenital Foot Deformities; is a Congenital Hand Deformities; is a hyperopia
